Organism: Schizosaccharomyces pombe
Source: PomBase single-locus phenotype annotations

Genes whose perturbation gives this phenotype (1):
- cpc2 (40S ribosomal protein RACK1): cpc2delta (deletion, cell growth assay) PMID:19625445

Phenotype: normal growth on beta-glucanase
A phenotype in which vegetative cell population growth is normal (i.e. indistinguishable from wild type) in a medium containing  one or more enzymes that degrades cell wall polysaccharides by hydrolyzing beta-glucan linkages.
Identifier: FYPO:0007520
Synonyms: normal cell population growth in presence of beta-glucanase; normal cell population growth on beta-glucanase; normal vegetative cell population growth on beta-glucanase
Parent terms: is a normal growth on cell wall-degrading enzymes
